GO term: testosterone 6-beta-hydroxylase activity
Species: Mus musculus
Database: Gene Ontology annotations
Description: Catalysis of the reaction: O2 + reduced [NADPH--hemoprotein reductase] + testosterone = 6beta,17beta-dihydroxyandrost-4-en-3-one + H+ + H2O + oxidized [NADPH--hemoprotein reductase].
Identifier: GO:0050649
Synonyms: testosterone 6b-hydroxylase activity
Parent terms: is a steroid hydroxylase activity
Aspect: molecular function
Evidence codes: IBA biological aspect of ancestor; IEA electronic annotation; ISO sequence orthology; ISS sequence or structural similarity

Genes annotated directly (3):
- Cyp1b1 (cytochrome P450, family 1, subfamily b, polypeptide 1): enables, ISS; IEA; ISO
- Cyp3a44 (cytochrome P450, family 3, subfamily a, polypeptide 44): enables, ISO
- Cyp46a1 (cytochrome P450, family 46, subfamily a, polypeptide 1): enables, ISS; IEA; ISO

Genes annotated directly: enables, IBA; ISO (7):
Cyp3a41a, Cyp3a59, Cyp3a13, Cyp3a16, Cyp3a57, Cyp3a25, Cyp3a11
